Organism: Mus musculus
Source: CellMarker 2.0
Tissue: Blood
Condition: normal

Marker genes (1):
- Ly6a (lymphocyte antigen 6 family member A): reported as Sca-1; experiment (PMID 32438398)

Cell type: Multipotent hematopoietic progenitor, Blood
Papers: CD86-based analysis enables observation of bona fide hematopoietic responses. Blood 2020 (PMID 32438398)
